# CXXC5 (CXXC finger protein 5)

Organism: Homo sapiens
Source: ChEA3 tissue library, hematopoietic
Content: genes co-expressed with the factor in samples of this tissue

Co-expressed genes (300):
CRTC1, DPPA3P2, CH17-248H7.3, RP11-79C6.1, RP11-745H7.1, OR6X1, YRDCP3, ACCSL, MRPS18AP1, RP11-219H23.2, RP11-69L16.6, PRAMEF2, SPATA31F1, TSPYL6, RP11-362B23.1, CTB-47B8.4, IRF5P1, ATP5MGP5, CTD-2195M15.1, FTHL17, CTD-2200P10.3, IGLVI-68, PITPNM2, MCIDAS, RP11-111F16.2,
RP11-321E2.13, TUBBP11, AL138479.3, RP11-989E6.11, ABRA, RP11-811I15.1, NIBAN3, CNBD1, WDR62, RP11-449D8.3, ATP2A3, AC073621.2, IGHM, HIP1R, RP11-77K12.1, MS4A13, KIAA0586, SH3PXD2A, ARL2BPP3, CYCSP1, RAB4B, PAX5, RP11-536C10.14, AEBP1, FABP9,
CCNYL3, AHDC1, TCF3, CDKL2, AC017104.4, SBF1, CFAP53P1, RP11-325K19.2, RP11-669B18.1, KRT8P4, LOC440461, RP11-1166P10.1, VTI1BP1, RP11-790J24.2, SYVN1, BACH2, ST14, AC005262.4, PDZD7, NWD2, FBXO10, HAVCR1, TRNAU1AP, KCNG2, RNF169,
BCL7A, PCDH11Y, UTF1, KIF23, N4BP3, RCSD1, SLC4A3, NOP53, TLE5, ZNF840P, E4F1, MFF, LL22NC03-23C6.12, RP11-340E6.1, COX4I2, PRKCG, ZNF787, KLHL14, RP11-79D8.2, TSPY10, PFKL, OSBPL9P1, HNRNPA0, TTC7A, TP53I13,
ASH2LP1, IQCF1, INTS1, MRPL51P2, GAPDHP31, ZC2HC1B, MTND4P4, IGHJ3P, CARD11, CFAP99, AC131097.4, CLIP2, KREMEN2, RP11-147I11.1, MAFK, AMN, AFAP1L1, IKZF1, FAM53B, CEP131, CD19, EBF3, SPTBN1, TCL1A, NUBP2,
ICOSLG, SPIB, DDR1, SCEL, GPSM1, TNK2, LIMD2, MED16, PLEKHS1, RASAL1, RP11-492C2.1, DTX1, SPPL2B, CD79A, DDX49, MAPKBP1, TRAJ7, MYO18A, PIK3C2B, FSCN2, PTOV1, SELENOO, PLEKHA2, RP11-296C13.1, TRAF4,
CALML6, SMARCA4, AC104650.1, UBE2G2, DDX54, PUF60, RPL13, AC000041.8, BMP3, BCR, NFATC4, KLF16, LINGO3, PPP3CB, CARMIL2, DMAC1, TERF1P1, ZMIZ1, CD72, TRABD, MSI2, PPP1R8, KLHL25, FBRSL1, AVP,
CSNK1G2, UTS2R, RUNX3, CFAP73, CTC-448F2.3, SNRNP70, SCAF1, CD22, MLXIP, OGFOD2, RP11-474O21.2, FPGS, MTA2, SIPA1, DGKD, CH507-254M2.4, PBXIP1, LYL1, MVD, MAZ, MNS1, MPRIP, REPIN1, TBC1D10C, RP11-174O3.3,
TSPY8, PROB1, FZR1, TNFRSF13C, CICP22, CD81, REX1BD, MSH5-SAPCD1, PLA2G2F, TGM7, HCFC1, FOXO6, CTD-2089O24.2, C12orf43, SKOR1, BAHCC1, TRIM28, IKZF3, ZNF628, CD74, DIPK1B, H2AX, ILF3, MTA1, PRR12,
IGHJ1P, CCNO, PTPRCAP, GRAMD4, PRR7, SEPTIN9, CCM2, RP11-597D13.7, C2CD4A, AFF3, IGHD2-2, DOT1L, RAP1BP3, SIT1, CDC25B, PLXND1, CDC42BPG, IQSEC3P1, PPP1R14D, SART1, ERVMER34-1, RAI1, IGHD3-9, NUMA1, RP11-119H12.1,
PTMA, CTC-338M12.13, LEMD2, RP13-644M16.1, BTG2, RUBCNL, MKNK2, ZNF428, UHRF1, SETD1B, ADAM11, MELTF, AC139085.2, LCN8, MTMR1, MZT2B, LINC00431, TTYH3, OPRM1, IGLVI-70, CH507-9B2.2, FBXO9, HIGD2B, NTN3, TRAJ1,
HNRNPL, RP3-347M6.1, ZNF768, CDH24, ARHGEF18, UBTF, MALSU1, MYO15B, IGHD3-10, RP11-216L13.21, ARHGEF38, IGLJ1, KIF3C, ADARB1, IKZF2, KDM5C, ABRAXAS1, CIITA, DCAF4L2, ZNF316, SCGB2B2, LEF1, ZNF775, EEF2, ABCA7
